Organism: Mus musculus
Source: Gene Ontology annotations
Aspect: molecular function
Evidence codes: IBA biological aspect of ancestor; IEA electronic annotation; ISO sequence orthology

Genes annotated directly (8):
- Acd (adrenocortical dysplasia): enables, IEA; ISO
- Mcrs1 (microspherule protein 1): enables, ISO
- Pif1 (PIF1 5'-to-3' DNA helicase): enables, IEA
- Pinx1: enables, IBA; IEA; ISO
- Pot1a (protection of telomeres 1A): enables, IBA; ISO
- Pot1b (protection of telomeres 1B): enables, IBA; ISO
- Ten1: enables, IBA
- Tnks (tankyrase, TRF1-interacting ankyrin-related ADP-ribose polymerase): enables, IEA; ISO

GO term: telomerase inhibitor activity
Binds to and stops, prevents or reduces the activity of telomerase.
Identifier: GO:0010521
Parent terms: is a enzyme inhibitor activity
